Organism: Danio rerio
Source: FishEnrichr
Each entry lists genes annotated to a Gene Ontology biological process.

## positive regulation of cartilage development (GO:0061036)
Genes: loxl2b, loxl2a, sox9a, tapt1b, sox9b, sox6, sox5

## crfb2
Genes: chuk, csf1rb, csf1ra

## L-methionine salvage from methylthioadenosine (GO:0019509)
Genes: mtap, adi1, apip, enoph1, mri1

## isotype switching (GO:0045190)
Genes: msh6, rnf8, exo1, msh2, rnf168, batf

## positive regulation of chondrocyte differentiation (GO:0032332)
Genes: loxl2b, loxl2a, sox9a, sox9b, sox6, sox5

## microtubule nucleation (GO:0007020)
Genes: nde1, tubg1, clasp2, cetn3, efcab11, ndel1b, ndel1a

## mitochondrion transport along microtubule (GO:0047497)
Genes: kif5aa, rhot2, rhot1a, spast, rhot1b, mfn2

## exonucleolytic nuclear-transcribed mRNA catabolic process involved in deadenylation-dependent decay (GO:0043928)
Genes: cnot7, cnot8, exosc7, exosc8, exosc9, skic2, exosc2, exosc3

## transcription from mitochondrial promoter (GO:0006390)
Genes: tefm, mterf3, polrmt, tfb2m, si:dkeyp-94h10, mrpl12, mterf1, mterf2

## positive regulation of fat cell differentiation (GO:0045600)
Genes: crebl2, metrnla, carm1, fndc5b, fndc5a

## mitochondrial DNA replication (GO:0006264)
Genes: dna2, ssbp1, primpol, polg, mgme1

## negative regulation of epidermal growth factor-activated receptor activity (GO:0007175)
Genes: zgpat, zfyve28, cblb, cblc, cbl

## positive regulation of insulin secretion (GO:0032024)
Genes: rfx6, gcga, gcgb, ghrh, trh, mcu

## regulation of focal adhesion assembly (GO:0051893)
Genes: macf1a, vegfaa, zmp:0000000760, efna5b, col18a1b, ek1

## protein desumoylation (GO:0016926)
Genes: uspl1, senp3a, senp3b, si:dkey-21c19, senp5, senp2

## positive regulation of synapse assembly (GO:0051965)
Genes: ephb3a, si:ch211-276c2, tncb, clstn3, clstn2a, clstn1

## histone monoubiquitination (GO:0010390)
Genes: waca, ddb2, uhrf1, rag1, rnf168

## ventral spinal cord interneuron fate commitment (GO:0060579)
Genes: prdm12b, lhx3, foxn4, lhx4, evx2, evx1, mib1, gli1

## substrate adhesion-dependent cell spreading (GO:0034446)
Genes: parvb, ilk, ephb3a, parvg, parvab, parvaa, popdc1

## protein localization to Golgi apparatus (GO:0034067)
Genes: arl8, vps13d, arl5c, arl1, arl5a, vps13c, vps13a

## negative regulation of protein ubiquitination (GO:0031397)
Genes: klhl40b, ubxn1, nxn, svbp, spoplb, spopla, n4bp1, klhl40a

## positive regulation of gastrulation (GO:2000543)
Genes: tenm4, plcd4a, lhx1a, rack1, sec14l8

## aorta morphogenesis (GO:0035909)
Genes: amotl2b, gata2a, smo, hey2, amotl2a, tfap2b

## mitochondrial outer membrane permeabilization (GO:0097345)
Genes: rhot2, zgc:73226, bnip3lb, bnip3la, bnip3, bnip4, rhot1a

## NAD metabolic process (GO:0019674)
Genes: nudt12, nadsyn1, naprt, haao, nudt17, kmo, mdh1aa, mdh1b

## deadenylation-dependent decapping of nuclear-transcribed mRNA (GO:0000290)
Genes: pan3, lsm1, dcp2, dcp1b, patl1, si:ch211-103b1, dcp1a, dcps

## cellular modified amino acid catabolic process (GO:0042219)
Genes: sardh, chac2, chac1, ggact, pcyox1, pcyox1l

## histone H4-K5 acetylation (GO:0043981)
Genes: kansl3, kansl2, phf20b, phf20a, meaf6

## nucleocytoplasmic transport (GO:0006913)
Genes: lsg1, nxt2, anp32a, aaas, htatip2, nutf2, nutf2l

## production of siRNA involved in RNA interference (GO:0030422)
Genes: henmt1, drosha, prkra, mrpl44, dicer1

## mitochondrion localization (GO:0051646)
Genes: mfn1a, mul2, mfn1b, si:dkey-28e7, trak2, mfn2

## fatty acid transport (GO:0015908)
Genes: mfsd2ab, mttp, slco2a1, slco3a1a, mfsd2aa

## nuclear pore organization (GO:0006999)
Genes: ndc1, seh1l, nup205, nup93, nup107, ahctf1, nup35

## histone H4-K8 acetylation (GO:0043982)
Genes: kansl3, kansl2, phf20b, phf20a, meaf6

## regulation of gene silencing by miRNA (GO:0060964)
Genes: dazl, trim71, ajuba, wtip, limd1a, dnd1, eif1axb

## N-terminal peptidyl-methionine acetylation (GO:0017196)
Genes: naa20, naa30, naa15a, naa15b, naa25, naa60

## O-glycan processing (GO:0016266)
Genes: c1galt1c1, c1galt1b, gxylt1b, LOC564281, si:dkey-202e17, c1galt1a

## regulation of mitochondrial fission (GO:0090140)
Genes: pink1, mief1, marchf5l, mffb, mffa

## cytoplasmic mRNA processing body assembly (GO:0033962)
Genes: edc3, lsm3, patl1, si:ch211-103b1, lsm4

## regulation of DNA-templated transcription, elongation (GO:0032784)
Genes: si:dkeyp-97b10, LOC103911624, znf326, trim33, thoc1, cdc73, thoc5


Collection: GO Biological Process 2018
